Organism: Caenorhabditis elegans
Source: WormEnrichr library RNAi Phenotypes WormBase 2018
Set type: genes associated with a phenotype

Genes (21):
aps-2, ash-2, ceh-43, dpy-23, exc-9, F29B9.5, let-19, mab-9, mag-1, nhr-25, peb-1, pis-1, rbbp-5, set-16, sptf-3, tbx-9, ubc-12, ubc-14, ubc-9, utx-1, wdr-5.1

Set: tail morphology variant WBPhenotype:0000073
